Organism: Homo sapiens
Source: DisGeNET, all sources
Class: Disease or Syndrome

Score 0.1 to 0.3 (7):
RANBP2, ACY1, PCCA, PCCB, SLC22A5, SLC25A15, COG8

Score below 0.1, mostly text-mined (24):
- CPT2 (carnitine palmitoyltransferase 2)
- SCN1A (sodium voltage-gated channel alpha subunit 1)
- BRAF (B-Raf proto-oncogene, serine/threonine kinase)
- SCN2A (sodium voltage-gated channel alpha subunit 2)
- ADAR (adenosine deaminase RNA specific)
- ATP1A2 (ATPase Na+/K+ transporting subunit alpha 2)
- BCAT2 (branched chain amino acid transaminase 2)
- ENO2 (enolase 2)
- GZMA (granzyme A)
- GZMB (granzyme B)
- IFNG (interferon gamma)
- IL1B (interleukin 1 beta)
- IL1RN (interleukin 1 receptor antagonist)
- IL4 (interleukin 4)
- IL6 (interleukin 6)
- CXCL8 (C-X-C motif chemokine ligand 8)
- IL10 (interleukin 10)
- LIF (LIF interleukin 6 family cytokine)
- MMP9 (matrix metallopeptidase 9)
- SPP1 (secreted phosphoprotein 1)
- TNF (tumor necrosis factor)
- CXCL13 (C-X-C motif chemokine ligand 13)
- ERLEC1 (endoplasmic reticulum lectin 1)
- SLC19A3 (solute carrier family 19 member 3)

Disease: Acute encephalopathy
UMLS: C1306587
